Organism: Mus musculus
Source: miEAA, NPInter mature

microRNAs (26):
mmu-miR-10a-3p, mmu-miR-1192, mmu-miR-125a-3p, mmu-miR-127-3p, mmu-miR-129-2-3p, mmu-miR-194-5p, mmu-miR-23a-3p, mmu-miR-23b-3p, mmu-miR-30e-3p, mmu-miR-378a-3p, mmu-miR-384-3p, mmu-miR-466i-3p, mmu-miR-467a-3p, mmu-miR-467b-3p, mmu-miR-467d-3p, mmu-miR-467e-3p, mmu-miR-487b-3p, mmu-miR-495-3p, mmu-miR-669b-5p, mmu-miR-669m-3p, mmu-miR-679-5p, mmu-miR-704, mmu-miR-743a-3p, mmu-miR-743b-3p, mmu-miR-764-3p,
mmu-miR-7a-1-3p

microRNA set: Cnot2
